Organism: Homo sapiens
Source: Harmonizome dataset GO Molecular Function Annotations 2015
Set type: molecular function

Genes (8):
FIG4, MTM1, MTMR1, MTMR14, MTMR2, MTMR3, PTEN, SACM1L

Gene list: phosphatidylinositol-3-phosphatase activity
Catalysis of the reaction: 1-phosphatidyl-1D-myo-inositol 3-phosphate + H2O = 1-phosphatidyl-1D-myo-inositol + phosphate. (Gene Ontology, GO_0004438)
Link: http://amigo.geneontology.org/amigo/term/GO:0004438
